# ftz (fushi tarazu)

Organism: Drosophila melanogaster
Source: TFLink, small- and large-scale evidence

Targets (6):
Antp, en, ftz, gsb, tsh, Ubx
